Organism: Caenorhabditis elegans
Source: Gene Ontology annotations
Aspect: biological process
Evidence codes: IMP mutant phenotype

Genes annotated directly (1):
- tfg-1 (Protein tfg-1): involved in, IMP (has input sec-16A.1; occurs in endoplasmic reticulum exit site; has input npp-20; occurs in endoplasmic reticulum exit site) PMID:21478858

Further genes annotated to more specific terms (10):
- daf-16 (Forkhead box protein O)
- erd-2.1 (ER lumen protein-retaining receptor erd-2.1)
- erd-2.2 (ER lumen protein-retaining receptor erd-2.2)
- F48E8.4 (MRH domain-containing protein)
- ftt-2 (14-3-3 domain-containing protein;14-3-3-like protein 2)
- par-5 (14-3-3 domain-containing protein;14-3-3-like protein 1)
- rer-1 (Protein RER1 homolog)
- sir-2.1 (NAD-dependent protein deacetylase sir-2.1)
- sma-6 (Serine/threonine-protein kinase receptor sma-6)
- Y105E8A.2 (Endoplasmic reticulum lectin 1)

GO term: maintenance of protein localization in organelle
Any process in which a protein is maintained in a specific location a specific location on or in an organelle, and is prevented from moving elsewhere. Encompasses establishment of localization in the membrane or lumen of a membrane-bounded organelle.
Identifier: GO:0072595
Synonyms: maintenance of protein localisation to organelle; maintenance of protein localization to organelle
Parent terms: is a maintenance of protein location in cell; part of protein localization to organelle
Child terms with annotated genes: maintenance of protein localization in endoplasmic reticulum (5); maintenance of protein location in nucleus (5)
